Regulator (lncRNA or gene): FKBP9P1 (FKBP prolyl isomerase 9 pseudogene 1)
Species: Homo sapiens
Database: LncTarD

Positively regulated targets (2):
- AKT1 (AKT serine/threonine kinase 1): Head and neck squamous cell carcinoma, prognosis(-);cell proliferation(+);cell migration(+);cell invasion(+);PI3K/AKT signaling pathway(+); PMID 32769488
- PIK3CA (phosphatidylinositol-4,5-bisphosphate 3-kinase catalytic subunit alpha): Head and neck squamous cell carcinoma, prognosis(-);cell proliferation(+);cell migration(+);cell invasion(+);PI3K/AKT signaling pathway(+); PMID 32769488
